Organism: Mus musculus
Source: Alliance of Genome Resources disease annotations
Evidence codes: IEA electronic annotation; TAS traceable author statement

Associated genes (79):
- Adrb3 (adrenergic receptor, beta 3): implicated via orthology, IEA based on ADRB3 (Hsa)
- Afp (alpha fetoprotein): marker via orthology, IEA based on AFP (Hsa)
- Akt2 (Akt serine/threonine kinase 2): implicated via orthology, IEA based on AKT2 (Hsa)
- Ang (angiogenin, ribonuclease, RNase A family, 5): marker via orthology, IEA based on ANG (Hsa)
- Ang2 (angiogenin, ribonuclease A family, member 2): marker via orthology, IEA based on ANG (Hsa)
- Ang3 (angiogenin, ribonuclease A family, member 3): marker via orthology, IEA based on ANG (Hsa)
- Ang4 (angiogenin, ribonuclease A family, member 4): marker via orthology, IEA based on ANG (Hsa)
- Ang5 (angiogenin, ribonuclease A family, member 5): marker via orthology, IEA based on ANG (Hsa)
- Ang6 (angiogenin, ribonuclease A family, member 6): marker via orthology, IEA based on ANG (Hsa)
- Apc (APC, WNT signaling pathway regulator): implicated via orthology, IEA based on APC (Hsa)
- Apex1 (apurinic/apyrimidinic endonuclease 1): implicated via orthology, IEA based on APEX1 (Hsa)
- Ar (androgen receptor): implicated via orthology, IEA based on AR (Hsa)
- Atm (ataxia telangiectasia mutated): implicated via orthology, IEA based on ATM (Hsa)
- Atr (ataxia telangiectasia and Rad3 related): implicated via orthology, IEA based on MEC1 (Sce)
- Bad (BCL2-associated agonist of cell death): implicated via orthology, IEA based on BAD (Hsa)
- Bag1 (BCL2-associated athanogene 1): marker via orthology, IEA based on BAG1 (Hsa)
- Bcl2l1 (BCL2-like 1): marker via orthology, IEA based on BCL2L1 (Hsa)
- Brca2: implicated via orthology, IEA based on BRCA2 (Hsa)
- Bst2 (bone marrow stromal cell antigen 2): implicated via orthology, IEA based on BST2 (Hsa)
- Cd59a (CD59a antigen): marker via orthology, IEA based on CD59 (Hsa)
- Cd59b (CD59b antigen): marker via orthology, IEA based on CD59 (Hsa)
- Cd9 (CD9 antigen): marker via orthology, IEA based on CD9 (Hsa)
- Cdc25b (cell division cycle 25B): marker via orthology, IEA based on CDC25B (Hsa)
- Cdc25c (cell division cycle 25C): implicated via orthology, IEA based on CDC25C (Hsa)
- Cdh1 (cadherin 1): implicated via orthology, IEA based on CDH1 (Hsa)
- Cdkn2a (cyclin dependent kinase inhibitor 2A): implicated via orthology, IEA based on Cdkn2a (Rno)
- Cdkn2b (cyclin dependent kinase inhibitor 2B): implicated via orthology, IEA based on Cdkn2b (Rno)
- Chi3l1 (chitinase 3 like 1): marker via orthology, IEA based on CHI3L1 (Hsa)
- Comt (catechol-O-methyltransferase): implicated via orthology, IEA based on COMT (Hsa)
- Cyp19a1 (cytochrome P450, family 19, subfamily a, polypeptide 1): implicated via orthology, IEA based on CYP19A1 (Hsa)
- Cyp1a1 (cytochrome P450, family 1, subfamily a, polypeptide 1): implicated via orthology, IEA based on CYP1A1 (Hsa)
- Cyp1a2 (cytochrome P450, family 1, subfamily a, polypeptide 2): implicated via orthology, IEA based on CYP1A2 (Hsa)
- Egf (epidermal growth factor): implicated via orthology, IEA based on EGF (Hsa)
- Errfi1 (ERBB receptor feedback inhibitor 1): implicated, TAS (Errfi1<tm1Jwj>) PMID:19439667
- Fgf1 (fibroblast growth factor 1): marker via orthology, IEA based on FGF1 (Hsa)
- Fgf2 (fibroblast growth factor 2): marker via orthology, IEA based on FGF2 (Hsa)
- Ghrh (growth hormone releasing hormone): marker via orthology, IEA based on GHRH (Hsa)
- Hoxb13 (homeobox B13): marker via orthology, IEA based on HOXB13 (Hsa)
- Htra2 (HtrA serine peptidase 2): marker via orthology, IEA based on HTRA2 (Hsa)
- Il10 (interleukin 10): marker via orthology, IEA based on IL10 (Hsa)
- Jak1 (Janus kinase 1): implicated via orthology, IEA based on JAK1 (Hsa)
- Jup (junction plakoglobin): marker via orthology, IEA based on JUP (Hsa)
- Lta (lymphotoxin A): implicated via orthology, IEA based on LTA (Hsa)
- Mcm4 (minichromosome maintenance complex component 4): implicated via orthology, IEA based on MCM4 (Sce)
- Mcph1 (microcephaly, primary autosomal recessive 1): implicated via orthology, IEA based on MCPH1 (Hsa)
- Mlh3 (mutL homolog 3): implicated via orthology, IEA based on MLH3 (Hsa)
- Mmp7 (matrix metallopeptidase 7): marker via orthology, IEA based on MMP7 (Hsa)
- Mre11a (MRE11A homolog A, double strand break repair nuclease): implicated via orthology, IEA based on MRE11 (Hsa)
- Msh3 (mutS homolog 3): implicated via orthology, IEA based on MSH3 (Hsa)
- Msh6 (mutS homolog 6): implicated via orthology, IEA based on MSH6 (Hsa)
- Notch1 (notch 1): marker via orthology, IEA based on NOTCH1 (Hsa)
- Notch4 (notch 4): marker via orthology, IEA based on NOTCH4 (Hsa)
- Pgm1 (phosphoglucomutase 1): implicated via orthology, IEA based on PGM1 (Hsa)
- Pik3cb (phosphatidylinositol-4,5-bisphosphate 3-kinase catalytic subunit beta): marker via orthology, IEA based on PIK3CB (Hsa)
- Pik3cd (phosphatidylinositol-4,5-bisphosphate 3-kinase catalytic subunit delta): implicated via orthology, IEA based on PIK3CD (Hsa)
- Pik3r1 (phosphoinositide-3-kinase regulatory subunit 1): implicated via orthology, IEA based on PIK3R1 (Hsa)
- Pold1 (polymerase (DNA directed), delta 1, catalytic subunit): implicated via orthology, IEA based on POL3 (Sce)
- Pole (polymerase (DNA directed), epsilon): implicated via orthology, IEA based on POLE (Hsa); IEA based on POL2 (Sce)
- Pten (phosphatase and tensin homolog): implicated, TAS (Pten<tm1Hwu>) PMID:18632614
- Rad21 (RAD21 cohesin complex component): implicated via orthology, IEA based on RAD21 (Hsa)
- Rnf43 (ring finger protein 43): implicated via orthology, IEA based on RNF43 (Hsa)
- Runx1 (runt related transcription factor 1): marker via orthology, IEA based on RUNX1 (Hsa)
- Shbg (sex hormone binding globulin): implicated via orthology, IEA based on SHBG (Hsa)
- Smad2 (SMAD family member 2): marker via orthology, IEA based on SMAD2 (Hsa)
- Smad3 (SMAD family member 3): marker via orthology, IEA based on SMAD3 (Hsa)
- Smad7 (SMAD family member 7): marker via orthology, IEA based on SMAD7 (Hsa)
- Socs2 (suppressor of cytokine signaling 2): implicated via orthology, IEA based on SOCS2 (Hsa)
- Spag9 (sperm associated antigen 9): marker via orthology, IEA based on SPAG9 (Hsa)
- Stk11 (serine/threonine kinase 11): implicated, TAS (Stk11<tm1.1Rdp>) PMID:20142330 | marker via orthology, IEA based on STK11 (Hsa)
- Sult1a1 (sulfotransferase family 1A, phenol-preferring, member 1): implicated via orthology, IEA based on SULT1A1 (Hsa)
- Sult1e1 (sulfotransferase family 1E, member 1): implicated via orthology, IEA based on SULT1E1 (Hsa)
- Tff1 (trefoil factor 1): marker via orthology, IEA based on TFF1 (Hsa)
- Timp4 (tissue inhibitor of metalloproteinase 4): marker via orthology, IEA based on TIMP4 (Hsa)
- Tnfrsf1a (tumor necrosis factor receptor superfamily, member 1a): marker via orthology, IEA based on TNFRSF1A (Hsa)
- Tnfrsf1b (tumor necrosis factor receptor superfamily, member 1b): marker via orthology, IEA based on TNFRSF1B (Hsa)
- Trp53 (transformation related protein 53): implicated, TAS (Trp53<tm1Brn>) PMID:24930886
- Tymp (thymidine phosphorylase): marker via orthology, IEA based on TYMP (Hsa)
- Ugt1a1 (UDP glucuronosyltransferase 1 family, polypeptide A1): implicated via orthology, IEA based on UGT1A1 (Hsa)
- Wt1 (WT1 transcription factor): marker via orthology, IEA based on WT1 (Hsa)

Further genes annotated to more specific terms (98):
Ncoa1, Hras, Irf1, Atp7b, Areg, Mmp2, Sparc, St14, Angpt2, Mmp9, Tsg101, Spp1, Kdr, Cd55, Ctnnb1, Wnt4, Rrm2, Mapk3, Wif1, Ebag9, Erbb2, Bet1l, Timp2, Pdcd10, Bmp4,
Dnmt3b, Bsg, Esr1, Hdac3, Arid1a, Eftud2, Kiss1, Nlrp2, Jun, Wnt2, Cdh13, Lnpep, Timp1, Gsk3b, Erbb3, Inha, Daxx, Birc5, Braf, Mmp8, Smad4, Nos3, Aurkb, Kit, Nkx2-1,
Msh2, Tes, Ncor2, Pdgfra, Tesl1, Igfbp3, Aurka, Rassf1, Kras, Mlh1, Khdc3, Dnmt1, Sfn, Grb2, Tgfbr3, Foxo3, Erap1, Pdgfrb, Cd55b, Mir152, Cdkn1b, Ptgs1, Erbb4, Eno2, H19,
Cga, Inhba, Ca9, Fgf7, Sf3b1, Cdk2, Ptk2, Axin2, Ccne1, Ccnb1, Prkca, Mapk1, Egfr, Fgfr2, Ptges, Mei1, Angpt1, Wnt5a, Cd82, Top6bl, Runx3, Chek2, Gpx3

Disease: endometrial cancer
A uterine cancer that is located in tissues lining the uterus.
Identifier: DOID:1380
Synonyms: cancer of endometrium; cancer of the endometrium; endometrial Ca; endometrial cancers; endometrium cancer; endometrium cancers
Parent terms: is a endometriosis; is a uterine cancer; is a Endometrial Neoplasms
Child terms with annotated genes: endometrial carcinoma (98); gestational trophoblastic neoplasm (10); endometrial stromal tumor (1)
